Organism: Homo sapiens
Source: DIANA-TarBase v9 (part 2 of 2)

Targets supported by HITS-CLIP, PAR-CLIP, continued:
PALM2AKAP2, C3, ATP1A1, TTI1, PRDM2, GRSF1, MAP2K7, TAF9B, LBR, TRIOBP, INTS1, ATF2, UNC5B, EEA1, TSPAN14, ENC1, SUPT6H, TRAFD1, AMOTL1, PLAUR, GLE1, PHLPP2, CNOT7, YIPF6, SP1,
PHC3, CPEB3, PLEKHF2, ELOVL5, WAPL, ATAD2, VANGL1, IQGAP1, MAGED1, LAP3, LRP10, ACVR1B, TP53INP1, CTNNB1, PSMD3, RSF1, ABCF2, AXL, LMNA, CCNT1, CNTNAP1, NCAM2, ABR, MXI1, DDHD2,
BAG6, PRR12, CEBPB, HELZ, NRIP1, LAPTM4B, RANGAP1, PODXL, PPTC7, MRTFB, GPBP1, MIDN, BRCA2, TFRC, SSH1, AKAP12, PLA2G12A, CLTC, SUSD6, SMG7, PRKCA, BRD2, PTPN4, MYO5A, UBE3A,
ZNF281, TOM1, TNRC6B, MCM4, ACBD3, PLXNA1, ZBTB4, TFIP11, HPCAL1, NIPBL, KIF23, SMC2, RPUSD1, RNF19A, RPA1, KIF5B, ASCC3, NUMB, GOLGB1, GAPVD1, CYP26B1, DCTN2, DIAPH1, PTPRG, ATRN,
NT5E, EEF2, BAZ1B, TAOK1, RBM15B, RTCB, PLK3, NUP107, LOC112694756, RB1CC1, SPPL3, NOTCH2, MAP7D1, ARHGAP26, KPNA3, SFSWAP, H2AX, YPEL5, UBA6, DICER1, MCM2, COL1A1, ACTN4, SRRM2, OPTN,
ZFHX3, PPP1CC, FEM1B, BRD4, SPATA2, ICE1, CTC1, ACTN1, KLF7, PDHA1, LDHA, CALM3, UBASH3B, CPSF6, ITGB4, ERBB2, TP53BP1, PLEC, MFHAS1, STAT3, ACACA, FRAS1, FBXO11, MAML1, ZFAND3,
FZD3, SIPA1L1, EXOSC9, PHLDA1, PLPPR3, SLMAP, FBXO41, ZNF207, PFN1, LPP, PAPOLA, SND1, RIC8A, ADGRL1, YIF1B, CAPZB, EP300, ANKRD17, PLK2, ZNF462, TRRAP, SOCS7, CDC42BPB, SCAF1, SMC1A,
MTCL2, ZBED6, GRM1, LRRC8A, MYCBP2, ARL6IP1, HSPA8, LENG8, FRS2, RTKN, RAPGEF2, AGO3, UBE2Z, HIPK3, PBX3, ZBTB37, ACTR3, HNRNPH3, ZKSCAN1, DDX5, TOPBP1, WAC, CKAP5, LRCH3, G3BP1,
MCM5, AP1G1, STIP1, SQSTM1, HAPSTR1, UFSP2, WEE1, ATP6V1G1, LRRC58, FZD4, PPP1R37, CHD9, ZFHX4, POU2F1, AMMECR1L, RAB21, UBR5, USP15, BCL9L, ABL1, LZTS2, RO60, FBXL17, SAPCD2, ZCCHC14,
DYNC1H1, DHX30, ZBTB34, BLTP2, COPB1, DOCK7, ZNF148, SART3, WRNIP1, FLNB, PAK6, LUZP1, RBM38, SETD5, SPTY2D1, PURB, RUFY1, RFX1, MLEC, RAB7A, POGZ, DYRK2, ARID1B, FAM168A, BCAT2,
SF1, SLC45A4, BAZ2B, CARD10, RAD50, MTOR, PDAP1, HERC4, F2RL1, USP11, ZBTB20, POLDIP2, NR1D2, RNF126, MYBL1, NCOA2, SETX, GCN1, MBNL1, MARS1, ADAR, KLF5, TUBA1B, RHEB, CCDC186,
HDLBP, MBOAT7, UBR4, FBN1, NUDT3, ODF2, DCAF1, SPOP, TMEM59, UHMK1, PACS2, HELZ2, TNRC6C, IPO5, SRCAP, TLN1, MAP4K4, SPRY4, DCTN1, TBCCD1, CIC, ZNF410, FSCN1, RNF34, KANSL1,
SLC35F5, SPECC1, NUTF2, SEMA4C, TAX1BP1, CERS6, MAPK8IP3, WDR6, MTUS1, PSMC4, BTBD7, LRIG2, JUP, CSNK1E, CNOT8, CEP350

Targets supported by HITS-CLIP, PAR-CLIP, qCLASH (1):
- RHOB (ras homolog family member B)

Targets supported by HITS-CLIP, qCLASH (5):
- ASPM (assembly factor for spindle microtubules)
- GFRA1 (GDNF family receptor alpha 1)
- PABPC1 (poly(A) binding protein cytoplasmic 1)
- RPS17 (ribosomal protein S17)
- TUT7 (terminal uridylyl transferase 7)

Targets supported by PAR-CLIP (1691):
AAGAB AARS1 ABCA3 ABCB6 ABCF1 ABHD14B ABHD17B ABHD2 ABI1 ABL2 ACACB ACADVL ACBD5 ACD ACIN1 ACO2 ACOX1 ACTB ACTG1 ADAM15 ADAM19 ADCY3 ADD1 ADGRA2 ADGRB2
ADIPOR2 ADRB1 AEN AFF1 AFF4 AGAP1 AGO1 AGPAT5 AGRN AHCY AHNAK AHSA1 AICDA AIP AJM1 AKAP17A AKAP8L AKIRIN1 AKT1 AKT1S1 ALDH1A3 ALDH2 ALDH3B1 ALDH9A1 ALG3
ALKBH5 ALYREF AMBRA1 AMFR AMOTL2 ANGEL2 ANKLE2 ANKRD11 ANKRD13C ANKRD33B ANKRD40 ANKRD54 ANKS1A AP1B1 AP3D1 AP5B1 APAF1 APC APEX1 APH1A APLP1 APOBEC3C APRT ARCN1 ARF1
ARFGAP1 ARFRP1 ARHGAP17 ARHGAP18 ARHGAP24 ARHGAP30 ARHGAP39 ARHGEF10 ARHGEF17 ARHGEF2 ARIH1 ARK2N ARL6IP5 ARL8A ARMC5 ARMCX2 ARRDC3 ARRDC4 ASB1 ASB6 ASH1L ASNS ASTN2 ATF7 ATG13
ATG2A ATG3 ATL2 ATOSA ATOSB ATP13A3 ATP2A2 ATP2A3 ATP5F1B ATP5F1C ATP6V1A ATP6V1B2 ATP6V1D ATP8B1 ATP9A ATP9B ATRX ATXN2L ATXN7L1 ATXN7L3 AURKB AZIN1 B3GNT7 B4GALNT4 B4GALT2
B4GALT3 B4GALT5 BACH2 BAG3 BAG5 BAHCC1 BAHD1 BARHL2 BAX BBS7 BCORL1 BICD2 BICDL1 BID BIRC2 BLMH BLOC1S2 BLOC1S6 BLTP3A BLTP3B BMF BMI1 BOLA3 BPIFA2 BRD3
BRD8 BRI3BP BRIX1 BRMS1 BROX BRPF1 BSDC1 BSG BTBD2 BTBD9 BTG2 BUB1 C11orf58 C11orf68 C18orf54 C19orf12 C19orf25 C1orf115 C1orf159 C1orf52 C1QBP C2CD3 C5orf22 C6orf132 C6orf47
C6orf89 CAB39 CACNB3 CACUL1 CALM2 CAMK1D CAMSAP3 CAMTA2 CANX CAPG CAPN15 CAPNS1 CAPZA2 CARM1 CBL CBX2 CBX5 CC2D1B CCAR2 CCDC124 CCDC136 CCDC137 CCDC43 CCDC50 CCDC85A
CCDC85B CCDC85C CCDC86 CCDC9 CCDC93 CCND2 CCNF CCNK CCNL2 CCNT2 CCT3 CCT5 CD200R1 CD300A CD81 CDC27 CDC37 CDC42 CDC42BPG CDC42EP1 CDC7 CDC73 CDCA5 CDCP1 CDH1
CDH24 CDIPT CDK10 CDK6 CDR2L CDT1 CDV3 CDX2 CEACAM19 CELSR1 CEP250 CEP55 CERS2 CFAP68 CFAP97 CGGBP1 CHAMP1 CHD1 CHD2 CHD3 CHD4 CHD7 CHERP CHMP1A CHMP2B
CHP1 CHPF CHST7 CHTF8 CHTOP CKB CLDN1 CLDN12 CLDN4 CLDND1 CLEC11A CLEC16A CLIC4 CLINT1 CLIP1 CLSTN1 CLTA CLUH CMIP CMPK1 CMTR2 CNDP2 CNEP1R1 CNN2 CNNM1
CNOT12 CNPPD1 CNTROB COBL COL24A1 COL6A1 COL7A1 COLGALT1 COPA COPS7A COPS7B CPD CPNE1 CPNE2 CPSF1 CPT2 CRAMP1 CREB3L2 CREB5 CREBZF CRTAP CRYGS CSGALNACT2 CSK CSNK1D
CSNK1G1 CSNK1G2 CSNK2A1 CSTB CSTF1 CTBP2 CTCFL CTNNA1 CUX1 CWC15 CWC25 CWF19L1 CXCL10 CXorf38 CXXC5 CYB561 CYB5B CYFIP1 CYRIB CYSTM1 CYTH1 CYTH2 DACT3 DAXX DAZAP1
DCAF12 DCAKD DCLK2 DCP1A DCTD DCTN4 DDB1 DDIT4 DDR1 DDRGK1 DDX10 DDX21 DDX23 DDX24 DDX39A DDX39B DDX3X DDX54 DDX56 DEF6 DENND2D DENND4B DENND5A DERL2 DGAT1
DGCR2 DGKD DGUOK DHX15 DHX33 DHX34 DHX37 DHX40 DHX57 DIDO1 DKK1 DLX1 DNAAF5 DNAH1 DNAH10 DNAJB1 DNAJB2 DNAJB6 DNAJC11 DNASE2 DNER DNLZ DNMT1 DNMT3A DNPEP
DOCK10 DOHH DOK1 DOK3 DOT1L DPP9 DSE DSP DUSP1 DUSP14 DUSP5 DUSP6 DUSP7 DUSP8 DVL1 DVL2 DVL3 DYRK1A DZIP1 E2F1 E2F4 E2F7 EBNA1BP2 EDARADD EDC3
EDEM1 EED EFHD2 EFL1 EGLN2 EHBP1L1 EHD1 EHD2 EHMT1 EI24 EID1 EIF1B EIF2S2 EIF2S3 EIF3A EIF3I EIF4G1 ELF1 ELFN2 ELL ELL2 EMB ENO1 ENSG00000254692 ENSG00000270299
ENSG00000282988 ENSG00000284292 ENSG00000284512 ENSG00000285253 ENY2 EPAS1 EPDR1 EPHA1 EPHB3 EPHB4 EPHX1 EPPK1 EPRS1 ERC1 ERF ERRFI1 ERVK3-1 ESF1 ETF1 ETV3 ETV4 ETV5 EVI5L EXOC7 EXOC8
EXOSC10 EXOSC4 EXTL3 EZR FAAH FAF2 FAH FAM107A FAM120A FAM168B FAM171A2 FAM20C FAM217B FAM234B FAM43A FAM89B FASTKD4 FBH1 FBRS FBRSL1 FBXL14 FBXL18 FBXO10 FBXO33 FBXO38
FBXO5 FBXW2 FECH FEM1A FER1L5 FGF18 FGFR1 FGFR3 FJX1 FKBP11 FKBP1B FKBP8 FLNA FLNC FLYWCH1 FMR1 FNBP1 FNDC3A FNDC3B FOSB FOXC1 FOXF1 FOXJ3 FOXK1 FOXK2
FOXO3 FUNDC1 FXR1 FXYD5 FYRD1 FYTTD1 G6PD GADD45GIP1 GALNT1 GALNT10 GALNT7 GALNTL6 GAN GANAB GAREM2 GATAD2A GATAD2B GBE1 GBF1 GCC1 GDF15 GFPT2 GGA1 GGA2 GGA3
GHR GIPC1 GJB3 GLA GLB1L3 GLI3 GLIS2 GLIS3 GLUL GMEB1 GNAI1 GNAI3 GNB1 GNG5 GNL3 GNS GON4L GORASP2 GPAT4 GPATCH4 GPC1 GPD2 GPHN GPR107 GPRIN3
GPS1 GPS2 GPX8 GRIN2D GRN GRWD1 GSE1 GSK3A GSTO2 GSTP1 GTF2E1 GTF2F1 GTF3C1 GTPBP2 GXYLT1 GYG1 GYS1 H1-10 H1-2 H1-4 H2AC6 H2BC12L H2BC26 H2BC5 H2BC7
H3C1 H3C12 H3C7 H4C5 H4C8 H6PD HAMP HARS2 HAS3 HASPIN HAUS2 HAUS8 HCFC1 HCFC2 HDAC1 HDAC10 HDAC4 HDAC5 HDAC9 HDDC2 HDGF HDGFL2 HDHD5 HEXA HGS
HIF1AN HIP1 HIRA HIVEP2 HLA-C HMBOX1 HMG20A HMG20B HMGA1 HNF4G HNRNPAB HNRNPF HNRNPUL2 HOXA11 HOXA3 HPS4 HR HSDL1 HSP90AB1 HSP90B1 HSPA2 HSPA5 HSPG2 HSPH1 HTATIP2
HTR6 HYCC2 HYDIN HYOU1 IER3 IER3IP1 IER5 IFNAR1 IFNLR1 IL17RD IL2RB IL7 ILF3 INAFM1 ING4 INO80E INPP5E INSR INTS11 INTS15 IPO9 IQANK1 IQCE IQSEC1 IQSEC2
IRAK1 IRF2 IRF2BPL IRS1 IRS2 IRS4 ITFG1 ITGA3 ITGB2 ITM2B ITPR2 ITPR3 ITPRID2 ITPRIPL1 IWS1 JADE1 JADE2 JAG2 JMJD1C JPH1 JUN JUNB KANK1 KANSL3 KAZN
KCNG1 KCNK1 KCNK15 KCNK5 KCTD15 KCTD2 KCTD20 KDM3A KDM3B KDM6B KEAP1 KHDRBS1 KHK KHNYN KIAA0232 KIAA1671 KIF18B KIFAP3 KIFC1 KIFC3 KITLG KLC1 KLC2 KLF13 KLF2
KLHL11 KLHL14 KLHL18 KLHL21 KLHL28 KMT2B KPNA5 KPNA6 KRAS KRT18 KRT8 KRTAP5-9 L1CAM LAMA5 LAMB2 LAMB3 LAMTOR1 LARP1 LARP4 LARS1 LAS1L LATS1 LGALS1 LGALS3BP LHX4
LHX5 LIMD2 LIMK1 LINGO1 LIPA LIPE LLGL2 LMNB2 LMTK2 LOC114841035 LOC128125822 LONP2 LRFN3 LRP2 LRR1 LRRC45 LRRC59 LRRFIP1 LRRN4CL LRWD1 LSM1 LSM14A LTBP3 LTBP4 LTN1
LYPLA2 M1AP MAF1 MAFF MAFG MAFK MANBA MANF MAP1B MAP1S MAP2K3 MAP3K11 MAP3K14 MAP3K3 MAP3K6 MAP3K9 MAP4 MAPK12 MAPK4 MAPK6 MAPKAPK3 MAPKAPK5 MAPRE1 MAPRE3 MARK2
MARK4 MAST2 MAST3 MAU2 MAVS MAZ MBIP MCM3 MCM7 MDH2 MDM2 MDN1 MECP2 MED16 MED25 MEF2C MEPCE MEX3C MFAP3L MFN2 MICAL3 MICALL1 MIEF1 MIIP MKI67
MKNK2 MKRN1 MKRN3 MLLT1 MLST8 MLXIP MMP27 MOGS MON1B MOSPD3 MPHOSPH8 MPZL3 MR1 MRC2 MROH1 MRPL11 MRPL27 MRPL3 MRPL4 MRPL52 MRPS16 MRPS18B MRPS22 MRPS26 MRTFA
MSANTD4 MSC MSH6 MSI2 MST1R MSX1 MT-CO3 MT-CYB MT-ND5 MT1E MTCH1 MTF1 MTHFR MTMR14 MTPN MUS81 MVB12B MVD MVP MXD4 MYBBP1A MYC MYD88 MYDGF MYH10
MYH11 MYH14 MYH7B MYL12B MYO1C MYO1D MYO9A MYOF MYRF MYRFL N4BP3 NAA10 NAA30 NAB2 NACA NACC1 NADK2 NBEAL2 NBL1 NBR1 NCAPD2 NCBP2AS2 NCDN NCKAP5L NCKIPSD
NCLN NCOA7 NCOR2 NDC80 NDE1 NDEL1 NDRG1 NDUFA11 NDUFC1 NDUFV1 NEK8 NEU4 NF2 NFATC1 NFE2L1 NFKB1 NFKBIA NFKBIB NHLRC2 NHLRC3 NIBAN2 NKD1 NKX2-3 NLE1 NLGN2
NLRP1 NLRP5 NLRX1 NME1 NME7 NMNAT1 NMT1 NOB1 NOC2L NOCT NOD2 NOL4L NOL7 NOL8 NONO NOP53 NOP56 NOP9 NOS3 NOTCH1 NOTUM NPAT NPC1 NPM3 NPTN
NPY1R NQO2 NR2F2 NR6A1 NRBP1 NSD1 NSG1 NSL1 NT5DC2 NUCLEOLIN NUDT9 NUMBL NUP188 NUP214 NUP50 NUP54 NUP62 NYNRIN OAT OBI1 OCIAD1 OCRL ONECUT2 ORC4 OSBP
OSBP2 OST4 OSTM1 P2RY10 P2RY11 P3H3 P4HB PABPC4 PABPN1 PACSIN3 PAFAH1B1 PAFAH1B2 PAICS PAK4 PALD1 PALLD PAMR1 PANK1 PANX1 PARD6B PARP1 PARP4 PAXBP1 PBDC1 PBK
PCBP1 PCBP4 PCK1 PCNA PCNP PCNT PCOLCE2 PCSK7 PCYOX1L PDCD11 PDCD6 PDE12 PDE4D PDGFA PDIA4 PDS5A PEA15 PEDS1-UBE2V1 PEF1 PELI1 PER1 PER2 PEX12 PEX6 PFDN6
PFKFB3 PGAM5 PGBD1 PGBD5 PGD PGK1 PGPEP1 PHACTR4 PHF13 PHF5A PHLDA2 PICALM PIEZO1 PIK3AP1 PIK3C2A PIK3R2 PIK3R4 PIP4K2A PJA1 PKLR PKMYT1 PKP3 PLAGL1 PLAGL2 PLBD2
PLCB3 PLCD3 PLCG2 PLD3 PLD5 PLEKHA1 PLEKHA3 PLEKHA6 PLEKHB2 PLEKHJ1 PLXNA3 PLXNB2 PLXNC1 PMP22 PNKD PNPLA2 PNPO POFUT1 POLB POLE3 POLL POLR1A POLR2C POLR2L POLR3A
POLR3C POLRMT POM121C POMK POPDC1 POSTN POU6F1 PPAN-P2RY11 PPARD PPARGC1B PPIB PPM1G PPP1R13L PPP1R15A PPP1R15B PPP1R16A PPP2R5D PPP3R1 PPP4R1 PPP4R3A PPP6C PPP6R1 PPRC1 PRCC PRCP
PRDX5 PRIM2 PRKACA PRKCE PRKD2 PRMT2IP PRMT5 PRPF19 PRPF31 PRPF6 PRPF8 PRPS1 PRPSAP1 PRR22 PRRC2A PRRC2B PRRC2C PRX PSMA1 PSMA6 PSMB5 PSMC3 PSMC5 PSMD14 PSMD2
PSMD6 PSMD7 PTBP1 PTBP2 PTCD2 PTCH1 PTER PTGFRN PTPA PTPN18 PTPN21 PTPRF PUM2 PUS7 PWWP2A PXN PYCR1 QKI QSER1 QTRT2 R3HDM2 R3HDM4 RAB11FIP5 RAB12 RAB14
RAB1B RAB3IL1 RAB8B RABGGTA RABGGTB RABL3 RAC2 RACK1 RAD21 RAD51D RAD9A RADX RAE1 RAF1 RALA RALGDS RANBP2 RAP1GAP2 RARA RASGRF2 RASSF3 RAVER1 RBBP6 RBFA RBL1
RBM14 RBM24 RBM27 RBM33 RBM4 RBM42 RBMS1 RBPMS2 RBSN RCC1 RCC2 RECQL4 REEP4 RELA RERE RERGL REST REV3L REXO1 RFC3 RFNG RGL2 RGP1 RHBDD2 RHBDL3
RHOA RIC1 RIC3 RIPOR1 RMND5A RNF10 RNF111 RNF123 RNF167 RNF169 RNF19B RNF20 RNF215 RNF38 RNF40 RNF41 RPA2 RPAP2 RPF1 RPL11 RPL23A RPL26 RPL27 RPL35 RPL36
RPL37A RPL4 RPL8 RPN1 RPRD1B RPS23 RPS24 RPS5 RPTOR RREB1 RRM2 RRM2B RRP12 RRP1B RRP9 RRS1 RSAD1 RSL1D1 RSRC2 RTBDN RTF2 RTN4RL2 RUNX3 RUSC2 RXRA
RXRB RYR3 SACK1D SACK1H SACS SAMD4B SAP30L SART1 SBF1 SCAF4 SCAF8 SCAP SCD SCLY SCRIB SCYL1 SCYL3 SDAD1 SDC3 SDC4 SDF2 SDF4 SDHB SEC14L1 SEC14L4
SEC23A SEC24C SELENON SELENOS SEMA4A SEMA6A SENP3 SEPHS1 SERPINH1 SERTAD2 SESN2 SETD2 SETD7 SF3B2 SFN SFPQ SFTPB SGMS2 SGPL1 SGSM2 SH2B3 SH2D3A SH3BP5L SH3GL1 SH3KBP1
SH3RF1 SH3TC2 SHANK3 SHC1 SHMT2 SHPRH SHROOM3 SIAH1 SIGIRR SIGMAR1 SIM2 SIMC1 SIX4 SKIC2 SKIDA1 SLAIN2 SLAMF1 SLAMF6 SLC12A7 SLC16A3 SLC16A5 SLC17A9 SLC1A1 SLC20A1 SLC23A2
SLC25A10 SLC25A22 SLC25A24 SLC25A29 SLC25A39 SLC25A4 SLC27A1 SLC29A2 SLC2A1 SLC2A4RG SLC35A2 SLC35G1 SLC38A5 SLC39A14 SLC44A1 SLC49A4 SLC4A2 SLC61A1 SLC66A1 SLC7A1 SLC7A5 SLC9A1 SLF2 SLX4 SMAD2
SMAD3 SMAD4 SMAD5 SMARCB1 SMARCD2 SMARCE1 SMC4 SMIM26 SMIM3 SMNDC1 SMO SMPD4 SMURF2 SNF8 SNRNP40 SNRPD3 SNUPN SNW1 SNX12 SNX18 SNX29 SNX6 SNX8 SOCS1 SOCS6
SON SORBS3 SORCS2 SOS1 SOWAHB SOX12 SOX4 SOX5 SP4 SPACA9 SPAG5 SPAST SPATA20 SPATA2L SPATA33 SPEG SPG7 SPHK2 SPINDOC SPIRE1 SPRING1 SPSB2 SPSB3 SPTSSB SREBF1
SRF SRGAP2 SRI SRPK2 SRRM1 SRRT SRSF10 SRSF2 SRSF6 SSRP1 SSX2IP ST14 ST3GAL1 ST6GALNAC6 STAMBP STAU1 STC2 STEAP3 STIL STIM1 STIM2 STK35 STK38L STK40 STMN1
STRN3 STRN4 STT3B SUN2 SUPT16H SUPT7L SURF2 SURF4 SUZ12 SYMPK SYNGAP1 SYNGR3 SYNRG SZRD1 SZT2 TACR3 TADA2B TAF1 TAF1D TAF3 TAF4 TAF7 TAF9 TALDO1 TANC1
TAOK2 TAP2 TATDN2 TBC1D10B TBC1D12 TBC1D16 TBC1D23 TBC1D5 TBC1D9B TBPL1 TBR1 TCF3 TCOF1 TCTN3 TENM3 TENT4B TENT5A TENT5B TET2 TET3 TEX261 TFDP2 TFG TFPI THAP4
THBS1 THOC2 THOC6 TICAM1 TICRR TIMELESS TIMM23 TINAGL1 TIPE1 TJAP1 TKT TM9SF2 TMBIM1 TMC4 TMC6 TMCC2 TMED2 TMED7-TICAM2 TMED8 TMEM11 TMEM127 TMEM179B TMEM203 TMEM205 TMEM238
TMEM242 TMEM50A TMEM54 TMEM94 TNFAIP3 TNFRSF10B TNFRSF12A TNIP1 TNK2 TNKS TNNT1 TNR TNRC18 TNRC6A TOMM22 TOMM34 TOR1AIP1 TOR2A TOR4A TPCN1 TPD52 TPM2 TPM4 TPR TPX2
TRA2B TRABD TRAF3 TRAF7 TRAP1 TRAPPC4 TRAPPC8 TRIAP1 TRIB1 TRIB3 TRIM25 TRIM28 TRIM3 TRIM32 TRIM56 TRIM71 TRIM72 TRMU TRPC4AP TRPC7 TRPV2 TSC2 TSEN54 TSSK6 TTC33
TTC39A TTC4 TTK TTYH3 TUFM TWNK TXLNA TXLNG TZMP1 U2AF2 UBA52 UBALD2 UBAP1 UBE2D3 UBE2O UBE2R2 UBE2T UBE3C UBL4A UBN2 UBP1 UBQLN1 UBQLN4 UBR1 UBTD2
UBTF UBXN6 UCK2 UMPS UNC13A UNC13D UNG UNK UNKL UQCR11 UQCRQ URB2 URI1 URM1 USF2 USF3 USP10 USP19 USP2 USP22 USP31 USP36 USP38 USP5 UVRAG
UXT VAPB VASP VAT1 VAV2 VCAN VCF1 VCL VCP VCPIP1 VEGFA VEZT VGLL4 VIM VPS26A VPS26C VPS35 VPS72 VSIR WARS1 WASF1 WASF2 WBP11 WBP1L WDR1
WDR18 WDR26 WDR43 WDR45B WDR5 WDR81 WDR82 WDR91 WHAMM WIPF2 WIZ WNK1 WNK2 WRAP73 WWP2 XPO1 XPO6 XRCC5 XRCC6 XYLT2 YAF2 YES1 YIPF2 YIPF4 YJU2
YTHDC1 YWHAE YWHAH ZBED5 ZBTB1 ZBTB22 ZBTB3 ZBTB7A ZBTB7B ZC3H18 ZC3H6 ZC3H7B ZDHHC17 ZER1 ZFC3H1 ZFP36 ZFP41 ZFP62 ZFPM1 ZFTA ZIC2 ZMIZ1 ZNF106 ZNF12 ZNF142
ZNF17 ZNF180 ZNF219 ZNF236 ZNF263 ZNF276 ZNF316 ZNF320 ZNF326 ZNF335 ZNF384 ZNF407 ZNF408 ZNF429 ZNF445 ZNF451 ZNF469 ZNF503 ZNF516 ZNF518B ZNF574 ZNF592 ZNF598 ZNF622 ZNF628
ZNF629 ZNF646 ZNF664 ZNF703 ZNF746 ZNF770 ZNF776 ZNF805 ZNF85 ZNF880 ZNRF3 ZRANB1 ZW10 ZXDA ZXDC ZYX

Targets supported by PAR-CLIP, qCLASH (4):
- DR1 (down-regulator of transcription 1)
- MT-CO1 (mitochondrially encoded cytochrome c oxidase I)
- ANP32B (acidic nuclear phosphoprotein 32 family member B)
- CRKL (CRK like proto-oncogene, adaptor protein)

Targets supported by qCLASH (9):
- HNRNPA0 (heterogeneous nuclear ribonucleoprotein A0)
- BCL2L11 (BCL2 like 11)
- KLF10 (KLF transcription factor 10)
- GNL2 (G protein nucleolar 2)
- MYCBP (MYC binding protein)
- TMED4 (transmembrane p24 trafficking protein 4)
- RPUSD3 (RNA pseudouridine synthase D3)
- SLC17A5 (solute carrier family 17 member 5)
- CCDC22 (CCC complex scaffolding subunit CCDC22)

microRNA: hsa-miR-1301-3p
